# Spondyloepiphyseal dysplasia tarda ORPHA:93284

Organism: Homo sapiens
Source: Enrichr library Orphanet Augmented 2021
Set type: genes associated with a disease
Resource: http://www.orphadata.org/

Genes (101):
- ZNF527 (zinc finger protein 527)
- ZNF791 (zinc finger protein 791)
- ZNF891 (zinc finger protein 891)
- ZNF383 (zinc finger protein 383)
- FAM76A (family with sequence similarity 76 member A)
- CD3G (CD3 gamma subunit of T-cell receptor complex)
- SLFN12L (schlafen family member 12 like)
- PABIR3 (PABIR family member 3)
- ZNF554 (zinc finger protein 554)
- DMAC2L (distal membrane arm assembly component 2 like)
- MDS2 (myelodysplastic syndrome 2 translocation associated)
- RSBN1L (round spermatid basic protein 1 like)
- PGBD4 (piggyBac transposable element derived 4)
- ZNF101 (zinc finger protein 101)
- FAM204A (family with sequence similarity 204 member A)
- TCF23 (transcription factor 23)
- GALR1 (galanin receptor 1)
- CA5A (carbonic anhydrase 5A)
- CYB5R4 (cytochrome b5 reductase 4)
- AP003068
- ZNF556 (zinc finger protein 556)
- FAM228B (family with sequence similarity 228 member B)
- NPFFR1 (neuropeptide FF receptor 1)
- FBXO48 (F-box protein 48)
- CA5B (carbonic anhydrase 5B)
- CFAP97D1 (CFAP97 domain containing 1)
- SLC25A53 (solute carrier family 25 member 53)
- IKZF3 (IKAROS family zinc finger 3)
- HINFP (histone H4 transcription factor)
- MRPS17P1 (mitochondrial ribosomal protein S17 pseudogene 1)
- BEND2 (BEN domain containing 2)
- GDPGP1 (GDP-D-glucose phosphorylase 1)
- GABPB2 (GA binding protein transcription factor subunit beta 2)
- SLC35E3 (solute carrier family 35 member E3)
- CD226 (CD226 molecule)
- AP4S1 (adaptor related protein complex 4 subunit sigma 1)
- LRRC69 (leucine rich repeat containing 69)
- ARL17B (ARF like GTPase 17B)
- PPP5D1P (PPP5 tetratricopeptide repeat domain containing 1, pseudogene)
- ASB3 (ankyrin repeat and SOCS box containing 3)
- ABHD18 (abhydrolase domain containing 18)
- RPS6KA5 (ribosomal protein S6 kinase A5)
- KIR3DX1 (killer cell immunoglobulin like receptor, three Ig domains X1 (pseudogene))
- AC073065
- HYCC2 (hyccin PI4KA lipid kinase complex subunit 2)
- MTO1 (mitochondrial tRNA translation optimization 1)
- LINS1 (lines homolog 1)
- TRAPPC2 (trafficking protein particle complex subunit 2)
- ZBTB8B (zinc finger and BTB domain containing 8B)
- YWHAQP5 (YWHAQ pseudogene 5)
- OLA1P3 (OLA1 pseudogene 3)
- ZNF506 (zinc finger protein 506)
- TRMT10B (tRNA methyltransferase 10B)
- KPNA5 (karyopherin subunit alpha 5)
- SCAND2P (SCAN domain containing 2 pseudogene)
- KLRD1 (killer cell lectin like receptor D1)
- WHAMMP2 (WHAMM pseudogene 2)
- OR7E94P (olfactory receptor family 7 subfamily E member 94 pseudogene)
- HTN1 (histatin 1)
- ZNF557 (zinc finger protein 557)
- POC1B (POC1 centriolar protein B)
- LRRC57 (leucine rich repeat containing 57)
- ZNF766 (zinc finger protein 766)
- YAF2 (YY1 associated factor 2)
- PARP15 (poly(ADP-ribose) polymerase family member 15)
- CDC42SE2 (CDC42 small effector 2)
- ZNF200 (zinc finger protein 200)
- HNRNPA1P54 (heterogeneous nuclear ribonucleoprotein A1 pseudogene 54)
- SAG (S-antigen visual arrestin)
- TCEANC (transcription elongation factor A N-terminal and central domain containing)
- MORN3 (MORN repeat containing 3)
- CYSLTR1 (cysteinyl leukotriene receptor 1)
- AC110926
- CRLF3 (cytokine receptor like factor 3)
- C12orf76 (chromosome 12 open reading frame 76)
- SCYL3 (SCY1 like pseudokinase 3)
- CRBN (cereblon)
- ZNF26 (zinc finger protein 26)
- AC016712
- HELB (DNA helicase B)
- BBIP1 (BBSome interacting protein 1)
- SLA2 (Src like adaptor 2)
- CRYBB2P1 (crystallin beta B2 pseudogene 1)
- RHD (Rh blood group D antigen)
- ZC3H8 (zinc finger CCCH-type containing 8)
- OR7D2 (olfactory receptor family 7 subfamily D member 2)
- RBM22P2 (RNA binding motif protein 22 pseudogene 2)
- ZNF674 (zinc finger protein 674)
- CNR2 (cannabinoid receptor 2)
- PPIAL4G (peptidylprolyl isomerase A like 4G)
- KIN (Kin17 DNA and RNA binding protein)
- WHAMMP3 (WHAMM pseudogene 3)
- SCLT1 (sodium channel and clathrin linker 1)
- PCDHB1 (protocadherin beta 1)
- SMIM8 (small integral membrane protein 8)
- NIBAN3 (niban apoptosis regulator 3)
- THAP6 (THAP domain containing 6)
- ZBTB25 (zinc finger and BTB domain containing 25)
- CCT6A3P (chaperonin containing TCP1 family member 6A3, pseudogene)
- ZNF430 (zinc finger protein 430)
- DUSP28 (dual specificity phosphatase 28)
